# symbiont-mediated cytolysis of host cell

Organism: Candida albicans SC5314
Source: Gene Ontology annotations
Aspect: biological process
Evidence codes: IDA direct assay; IMP mutant phenotype

A process mediated by a symbiont that results in the death of a host cell by means of the rupture of cell membranes and the loss of cytoplasm. The host is defined as the larger of the organisms involved in a symbiotic interaction.

Genes annotated directly (4):
- ECE1 (candidalysin): acts upstream of or within, IDA PMID:27027296; IMP PMID:27027296
- KEX1: acts upstream of or within, IMP PMID:29362237
- SHE3 (She3p): acts upstream of or within, IMP PMID:19779551
- KEX2 (kexin): acts upstream of or within, IMP PMID:29362237

Identifier: GO:0001897
Synonyms: cytolysis by organism of host cells; cytolysis by symbiont of host cells
Parent terms: is a symbiont-mediated killing of host cell; is a cytolysis in another organism
